Set: appl1
Species: Homo sapiens
Database: Harmonizome dataset GeneRIF Biological Term Annotations
Description: adaptor protein, phosphotyrosine interaction, PH domain and leucine zipper containing 1. The protein encoded by this gene has been shown to be involved in the regulation of cell proliferation, and in the crosstalk between the adiponectin signalling and insulin signalling pathways. The encoded protein binds many other proteins, including RAB5A, DCC, AKT2, PIK3CA, adiponectin receptors, and proteins of the NuRD/MeCP1 complex. This protein is found associated with endosomal membranes, but can be released by EGF and translocated to the nucleus. [provided by RefSeq, Jul 2008] (NCBI Entrez Gene Database, 26060)
Set type: biological term
Association: gene-biological term associations from literature-supported statements describing functions of genes
Measurement: association by literature curation

Genes (18):
- NFKB1 (nuclear factor kappa B subunit 1)
- OCRL (OCRL inositol polyphosphate-5-phosphatase)
- ADIPOR2 (adiponectin receptor 2)
- PHETA1 (PH domain containing endocytic trafficking adaptor 1)
- APPL1 (adaptor protein, phosphotyrosine interacting with PH domain and leucine zipper 1)
- TRAF6 (TNF receptor associated factor 6)
- CDKN1A (cyclin dependent kinase inhibitor 1A)
- MAP3K14 (mitogen-activated protein kinase kinase kinase 14)
- ADIPOR1 (adiponectin receptor 1)
- PRKCA (protein kinase C alpha)
- FSHR (follicle stimulating hormone receptor)
- HDAC1 (histone deacetylase 1)
- APPL2 (adaptor protein, phosphotyrosine interacting with PH domain and leucine zipper 2)
- PHETA2 (PH domain containing endocytic trafficking adaptor 2)
- RAB1A (RAB1A, member RAS oncogene family)
- EGFR (epidermal growth factor receptor)
- RAB5A (RAB5A, member RAS oncogene family)
- GRB2 (growth factor receptor bound protein 2)
